# congenital disorder of glycosylation with defective fucosylation 2

Organism: Homo sapiens
Source: GenCC gene-disease validity submissions

Genes (1):
- FCSK (fucose kinase): limited (autosomal recessive, Ambry Genetics); limited (autosomal recessive, ClinGen) PMID:30503518 PMID:34802815; limited (unknown, Labcorp Genetics (formerly Invitae)) PMID:30503518; strong (autosomal recessive, G2P) PMID:30503518; 1 more

Identifier: MONDO:0020777
